Disease: brachydactyly type E1
Species: Mus musculus
Database: Alliance of Genome Resources disease annotations
Description: A brachydactyly characterized by shortening of the fingers, mainly in the metacarpals and metatarsals, that has material basis in heterozygous mutation in the HOXD13 gene on chromosome 2q31.
Identifier: DOID:0110972
Synonyms: BDE1; BRACHYDACTYLY SYNDROME TYPE E
Parent terms: is a genetic disease; is a Congenital Foot Deformities; is a Congenital Hand Deformities; is a Brachydactyly, Type E
Evidence codes: IEA electronic annotation

Associated genes (1):
- Hoxd13 (homeobox D13): implicated via orthology, IEA based on HOXD13 (Hsa)
